miRNA-mediated gene silencing by mRNA destabilization
Danio rerio, Gene Ontology annotations

An RNA interference pathway in which microRNAs (miRNAs) direct the cleavage of target mRNAs. Once incorporated into a RNA-induced silencing complex (RISC), a miRNA base pairing with near-perfect complementarity to the target mRNA will typically direct targeted endonucleolytic cleavage of the mRNA. Many plant miRNAs downregulate gene expression through this mechanism.

Identifier: GO:0035279
Synonyms: gene silencing by miRNA, mRNA cleavage; miRNA-mediated gene silencing, mRNA cleavage; mRNA cleavage involved in gene silencing by microRNA; mRNA cleavage involved in gene silencing by miRNA; mRNA destabilization-mediated gene silencing by miRNA
Parent terms: is a miRNA-mediated post-transcriptional gene silencing; is a mRNA destabilization
Aspect: biological process
Evidence codes: IEA electronic annotation; IGI genetic interaction; ISS sequence or structural similarity

Genes annotated directly (6):
- mov10b.2 (Mov10 RNA helicase b, tandem duplicate 2): involved in, ISS
- dicer1 (dicer 1, ribonuclease III): acts upstream of or within, IGI with ZFIN:ZDB-GENE-050608-6 PMID:16484454; IGI with ZFIN:ZDB-GENE-050608-7 PMID:16484454; IGI with ZFIN:ZDB-GENE-050608-8 PMID:16484454
- ago2 (argonaute RISC catalytic component 2): involved in, IEA
- ago3b (argonaute RISC catalytic component 3b): involved in, IEA
- cnot7 (CCR4-NOT transcription complex, subunit 7): involved in, ISS
- mov10b.1 (Mov10 RNA helicase b, tandem duplicate 1): involved in, ISS
